Organism: Homo sapiens
Source: Enrichr library Azimuth 2023
Set type: marker genes of a cell type
Resource: https://azimuth.hubmapconsortium.org/

Genes (9):
CD247 DPYD IL7R MALAT1 MBNL1 PTPRC PTPRCAP SKAP1 ZBTB20

Gene set: Fetal Development-L2-Lung-Lymphoid Cells
